# GO0042448 progesterone metabolic process

Organism: Mus musculus
Source: miEAA, miRWalk GO mature

microRNAs (1):
mmu-miR-122-5p
